CREB1 (cAMP responsive element binding protein 1) (part 1 of 9)
Homo sapiens, UniBind robust binding sites

Method: ChIP-seq peaks with a well-placed motif match, within 1000 bases of a transcription start site; from most of the collection's experiments

Genes with a site, most supported first (22361):
HES4, ISG15, SSU72, SSU72-AS1, LINC02606, DHDDS, PSMB2, UTP11, MAGOH, MAGOH-DT, WARS2, WARS2-AS1, METTL25B, ISG20L2, KLHL12, TMEM183A, C1orf74, C1orf35, MRPL55, GUK1, NUP133, ENSG00000223635, MCM10, CDNF, HSPA14,
MSANTD7, ECD, FAM149B1, GHITM, BTAF1, CWF19L1, NOLC1, RPLP2, RRM1, ARFIP2, TIMM10B, ENSG00000283977, HPS5, GTF2H1, NAT10, CCDC86, AP000777.2, B3GAT3, CDCA5, ZFPL1, ZNRD2, ENSG00000260233, RPS6KB2, CDK2AP2, ENSG00000289343,
NUMA1, LRRC51, LRTOMT, FAM76B, CEP57, C11orf65, CFAP68, FDXACB1, ENSG00000258529, UBE4A, ZNF384, ENSG00000289303, MAGOHB, STK38L, COX14, AC074032.1, SPRYD4, ATP5F1B, R3HDM2, R3HDM2-DT, METTL1, EEF1AKMT3, ENSG00000257921, METTL25, CCDC59,
PWP1, MVK, MMAB, VPS37B, NOC4L, DDX51, ZNF268, RPL21, ENSG00000234772, ENSG00000275294, NUFIP1, GPALPP1, ERCC5, DHRS1, NOP9, TRMT5, SLC38A6, FCF1, AREL1, TTLL5, ERG28, SETD3, CCNK, AL118558.3, ENSG00000289482,
ZNF839, EMC4, ADPGK-AS1, ADPGK, PRC1, TBL3, ENSG00000277602, RNPS1, ENSG00000260778, ZNF200, THUMPD1, SH2B1, TUFM, HIRIP3, INO80E, FBXL19, FBXL19-AS1, KAT8, AC135050.5, DUS2, DDX28, DDX19A, DDX19A-DT, ZNF23, ENSG00000247324,
AP1G1, ATXN1L, RNF166, CTU2, GLOD4, MRM3, PFAS, AP2B1, RPL23, SNORA21, EIF1, TMUB2, ASB16-AS1, ATP5MC1, SLC35B1, AC015795.1, CCDC47, DDX42, USP36, THOC1, ENSG00000263884, RPRD1A, VPS4B, WDR18, GPR108,
MIR6791, TRIP10, RAB11B, MIR4999, RAB11B-AS1, PDE4A, ZNF791, ZNF490, RAD23A, RFX1, AC022098.4, POP4, HAUS5, HAUS5-DT, RBM42, U2AF1L4, ENSG00000188223, PSENEN, ENSG00000267120, HNRNPL, APOC1P1, OPA3, RPS11, GARIN5A, EMC10,
JOSD2, RNASEH1, RNASEH1-DT, ENSG00000286905, LDAH, SF3B6, FAM228B, ZNF514, ZNF2, ENSG00000289685, RANBP2, ZNF133, LINC01431, WDR4, RRP1, ESS2, ENSG00000260924, ENSG00000289481, PISD, ST13, XPNPEP3, ACO2, PHF5A, TUBGCP6, ENSG00000288871,
RAD18, EMC3, ENSG00000291224, FANCD2, ENSG00000291078, DPH3, OXNAD1, RAB5A, EFHB, OXSR1, WDR48, SCN11A, KIAA1143, KIF15, SELENOK, ENSG00000289063, RPP14, HTD2, ZBTB11, ZBTB11-AS1, TMEM39A, PIK3R4, DNAJB11, TBCCD1, ZNF721,
PIGG, NELFA, ACOX3, TRMT44, LIAS, RPL9, SCFD2, COX18, MTTP, TRMT10A, GAR1, GAR1-DT, ZGRF1, LARP7, ENSG00000291201, PRMT9, NAF1, IPO11, ANKRA2, UTP15, ZCCHC9, CKMT2-AS1, CCNH, ENSG00000285190, CDC23,
LARS1, RBM22, TTC1, Y_RNA, C6orf62, ENSG00000288851, LINC02828, ABT1, SNRPC, CMTR1, BYSL, MED20, ENSG00000288721, MMUT, CENPQ, ELOVL5, MAP3K7, ATG5, CCDC28A, CCDC28A-AS1, HECA, SF3B5, PPIL4, CHLSN, KLHL7,
ENSG00000230658, NUP42, CYCS, ENSG00000188185, OGDH, ZNF138, LOC100996437, ENSG00000289177, GTF2IRD1P1, ENSG00000105793, ENSG00000280440, BET1, ING3, BRAF, ABCF2, ABCF2-H2BK1, XRCC2, NUDT18, RNF139, RNF139-DT, NSMCE2, WASHC5, PUM3, ENSG00000289552, APTX,
NFX1, ZBTB5, PRPF4, CDC26, NUP214, SSNA1, ANAPC2, PIGA, SYAP1, LINC01409, ENSG00000291215, AURKAIP1, ATAD3A, CDK11B, FO704657.1, GNB1, PEX10, MFN2, AL096840.2, BX284668.6, ENSG00000290122, USP48, CDC42, ENSG00000285752, ZNF593,
C1orf232, TMEM222, RPA2, MECR, MRPS15, MTF1, RLF, ZNF684, RPS8, AL592166.1, SNORD55, EFCAB14, NRDC, LRRC40, SRSF11, PRPF38B, ENSG00000290126, STXBP3, AHCYL1, LRIF1, AL360270.3, ST7L, CAPZA1, RNVU1-21, MIR5087,
ENSA, LOC112268239, RFX5, RFX5-AS1, RPS27, TPM3, ADAR, PMVK, AL451085.1, PMF1, PMF1-BGLAP, MIR9-1HG, ENSG00000289593, TIPRL, SLC19A2, Z99572.1, SCYL3, SUCO, CACYBP, LOC105371622, TPR, ODR4, UBE2T, DTL, INTS7,
MIA3, SEPTIN7P13, ENSG00000291068, SDE2, ENSG00000289341, RNF187, ENSG00000279306, EXO1, ENSG00000288723, SH3BP5L, MIR3124, PHYH, NSUN6, ZNF438, CREM, ZNF25, ZNF25-DT, CSTF2T, DDX21, TCTN3, ENTPD1-AS1, AVPI1, ZFYVE27, GOT1, GOT1-DT,
SFXN3, NFKB2, PSTK, AL731577.2, ENSG00000289280, NUP98, PGAP2, TMEM9B, ENSG00000254860, ZNF143, ZNF143-AS1, TEAD1, LDHA, TMEM179B, AP001160.3, NXF1, COX8A, ENSG00000256100, MRPL49, FAU, BRMS1, RBM14, RBM14-RBM4, NDUFV1, NDUFV1-DT,
ANAPC15, CLPB, PAK1, NARS2, CCDC90B, ENSG00000255234, BIRC2, ENSG00000288833, DCUN1D5, DDX10, MPZL3, CCDC15, CCDC15-DT, ING4, AC125494.1, MLF2, GABARAPL1, EPS8, STRAP, AMN1, AMN1-AS1, PPHLN1, ZCRB1, LMBR1L, RACGAP1,
TNS2-AS1, TARBP2, AC023509.3, CBX5, HNRNPA1, ENSG00000289154, ORMDL2, SARNP, RPL41, ZC3H10, ESYT1, AC034102.6, MYL6, MYL6B-AS1, RBMS2, TSPAN31, KICS2, ENSG00000243024, ZFC3H1, THAP2, ATP2B1, ATP2B1-AS1, CEP83, CEP83-DT, NEDD1,
SLC25A3, RIC8B, ENSG00000257545, MAPKAPK5, MAPKAPK5-AS1, ENSG00000292259, PTPN11, SPRING1, RNFT2, RNU4-2, TRIAP1, GATC, COQ5, C12orf43, ZNF891, ZNF10, ENSG00000256825, HMGB1, AL353648.1, RFC3, KBTBD6, KBTBD6-DT, GTF2F2, TPT1, ENSG00000170919,
RB1, RB1-DT, CDADC1, ENSG00000288743, TMTC4, ENSG00000289594, ARHGEF7, AL353704.1, PARP2, AL355075.4, RPPH1, TOX4, RAB2B, NGDN, NUBPL, ENSG00000257155, SRP54, ENSG00000258704, RALGAPA1, MBIP, AL132857.1, KLHL28, TOGARAM1, RPS29, RN7SL1,
RN7SL2, AL627171.1, ENSG00000282885, VCPKMT, SOCS4, WDHD1, FBXO34, FBXO34-AS1, PCNX4, PCNX4-DT, ARG2, ZFP36L1, SRSF5, PSEN1, ZNF410, ALDH6A1, LIN52, SPATA7, ENSG00000275198, RPS6KA5, PPP4R3A, PPP2R5C, ENSG00000259088, SIVA1, NIPA2,
RPUSD2, RMDN3, HAUS2, LRRC57, ENSG00000285942, TP53BP1, USP8, RAB8B, PDCD7, MAP2K1, SNAPC5, MIR4512, ZWILCH, RPL4, ARIH1, ENSG00000261423, CHD2, MIR3175, MAPK8IP3, RPS2, ENSG00000255198, ENSG00000255513, SNORA78, COQ7, COQ7-DT,
CCP110, KATNIP, GTF3C1, CDIPT, CDIPTOSP, AC120114.2, CD2BP2, ENSG00000260219, RNF40, CFAP119, STX4, CFAP20, ENSG00000260927, FBXL9P, TMEM208, ATP6V0D1, ATP6V0D1-DT, DDX19B, ENSG00000260537, DHX38, TXNL4B, ADAT1, CMC2, CENPN, ENSG00000286221,
GAN, ENSG00000289067, ZDHHC7, MTHFSD, FLJ30679, ZC3H18, ENSG00000289151, MVD, SNAI3-AS1, ZNF778, ZNF778-DT, RPL13, ENSG00000200084, CENPBD1P, AFG3L1P, ZZEF1, CYB5D2, PELP1, PELP1-DT, EIF4A1, ENSG00000264772, ENSG00000288748, ENSG00000288929, CNTROB, TRAPPC1,
PER1, TTC19, ZSWIM7, COPS3, MED9, WSB1, MIR4522, TNFAIP1, IFT20, SUPT6H, SDF2, NUFIP2, CCT6B, ZNF830, FBXL20, AC005288.1, ORMDL3, LRRC3C, AC090844.2, PSMD3, PLEKHH3, PSME3, BRCA1, NBR2, NBR1,
ENSG00000267002, ENSG00000267340, DUSP3, RUNDC3A, PLCD3, ACBD4, CDK5RAP3, CALCOCO2, SPOP, FAM117A, KAT7, DHX40, DDX5, CEP95, PRKAR1A, FDXR, CBX8, USP14, NDC80, METTL4, CHMP1B, RNMT, MIMS1, TAF4B, MAPRE2,
MEX3C, ADNP2, ZNF77, MRPL54, FEM1A, AC005523.1, PEX11G, XAB2, PET100, ENSG00000268400, TIMM44, AC010336.8, ENSG00000167774, RPS28, NDUFA7, ZNF266, ENSG00000287275, MRPL4, TYK2, CDC37, MIR1181, FBXW9, AC011446.3, SLC35E1, LOC105372295,
CCDC124, MPV17L2, COPE, DDX49, TMEM147, TMEM147-AS1, ZNF146, ZNF565, PAF1, MED29, MIR4530, PSMC4, ENSG00000213904, IRGQ, ZNF576, SRRM5, APOC1, TRAPPC6A, BLOC1S3, VASP, PPP5D1P, CALM3, ZC3H4, KPTN, ENSG00000268061,
SPHK2, RPL18, PPP1R15A, SCAF1, AKT1S1, VRK3, ZNF473, NR1H2, PPP1R12C, AC010327.8, ZNF628, ENSG00000269859, ZSCAN5A, ZSCAN5A-AS1, ZNF805, ZNF460, ZNF460-AS1, ZNF304, AC005261.2, TRIM28, RN7SL525P, MZF1, RPL23AP79, ENSG00000290112, YWHAQ,
NOL10, RN7SL832P, LINC01376, MIR4757, DNAJC27, DNAJC27-AS1, GTF3C2, GTF3C2-AS2, BABAM2, RBKS, YPEL5, LCLAT1, THADA, CALM2, ENSG00000273269, LOC107985767, ENSG00000289855, CCT4, C1D, PNO1, DNAAF10, APLF, FBXO48, SNRPG, WBP1,
DOK1, LOXL3, FAHD2A, TSLIG2, ENSG00000272994, NPHP1, SLC35F5, WDR33, SMPD4, MZT2B, SMPD4BP, MZT2A, NR4A2, PPIG, PHOSPHO2, CFAP210, ENSG00000213160, HAT1, ENSG00000237298, WDR75, ENSG00000288866, ALS2, NOP58, NBEAL1, SMARCAL1,
ENSG00000235042, STK16, GLB1L, CHPF, TMEM198, COPS8, COPS8-DT, NDUFA10, AP5S1, SNX5, MGME1, XRN2, AL117332.1, GZF1, TM9SF4, RAB5IF, IFT52, Z98752.4, DNTTIP1, WFDC3, ZNF335, DDX27, RTF2, MTG2, ENSG00000289537,
PRPF6, NDUFV3, HSF2BP, RRP1B, PRMT2, RANBP1, TRMT2A, HPS4, SRRD, TFIP11, TFIP11-DT, PES1, TXN2, JOSD1, NCAPH2, LMF2, CRELD1, ATG7, RBSN, ENSG00000289750, TOP2B, MIR4442, CLASP2, GORASP1, TTC21A,
SHISA5, GLYCTK, PHF7, BAP1, RFT1, ARF4, ENSG00000272146, PROS1, ARL13B, ENSG00000184220, TBC1D23, AC129803.1, PCNP, RPL24, ENSG00000244119, IFT57, QTRT2, CCDC191, UMPS, ENSG00000288713, ACAD9, ACAD9-DT, ISY1, ISY1-RAB43, ENSG00000288996,
TOPBP1, ENSG00000291042, SLC25A36, RNF7, ENSG00000285558, ATP1B3, DHX36, LEKR1, CCNL1, MLF1, MLF1-DT, MYNN, FAM131A, MAP3K13, SENP2, TRA2B, NCBP2, NCBP2AS2, ATP5ME, MYL5, TMEM175, GAK, MAEA, TMEM128, ENSG00000289032,
PACRGL, RFC1, SLC30A9, GUF1, AASDH, ENSG00000269921, ANKRD17, ANKRD17-DT, CCNI, ENSG00000289496, HNRNPDL, CDS1, SMARCAD1, SMARCAD1-DT, SLC9B1, CENPE, GTF2IP12, ENSG00000291203, EXOSC9, CCNA2, BBS7, BBS7-DT, BLTP1, SCLT1, C4orf33,
NOAZFP, ANAPC10, ABCE1, ENSG00000285713, FBXW7, MIR4453HG, MIR4453, CBR4, ENSG00000251445, NEK1, CLCN3, UFSP2, CFAP96, ICE1, ICE1-DT, MRPS30, MRPS30-DT, MTREX, DHX29, ZSWIM6, ENSG00000288936, HOMER1, FAM174A, FAM174A-DT, YTHDC2,
GDF9, UQCRQ, C5orf15, PPP2CA, MIR3661, ENSG00000270177, ENSG00000272772, CDC25C, ENSG00000120709, ETF1, ENSG00000289155, ANKHD1-DT, ANKHD1, ANKHD1-EIF4EBP3, BOD1, RNF44, CANX, HMGB3P22, ENSG00000272269, NUP153, H4C5, H4C8, ENSG00000289447, ZNF184, AL021918.5,
ZNF76, MRPL2, KLC4, GTPBP2, MAD2L1BP, CDC5L, PTP4A1, AL135905.1, LOC128125822, MDN1, ENSG00000287044, SESN1, DSE, TSPYL4, TBC1D32, HINT3, CENPW, IFNGR1, LTV1, ZFAND2A, ZFAND2A-DT, FBXL18, AIMP2, PMS2, POLR1F,
TRA2A, MTURN, LOC105375216, STARD3NL, PURB, AC004854.2, FASTKD4, SEPTIN7P2, ENSG00000291208, LANCL2, MRPS17, LINC00174, LINC03011, POM121, AC211476.2, LMTK2, ZNF394, ZKSCAN5, ZBED8L, ZSCAN21, ZCWPW1, MEPCE, MOSPD3, PRKRIP1, DLD,
IFRD1, LOC128031837, ENSG00000288640, AASS, ENSG00000234418, POT1, ENSG00000224897, GCC1, UBE2H, ENSG00000244036, CREB3L2, UBN2, LUC7L2, FMC1, FMC1-LUC7L2, NDUFB2, NDUFB2-AS1, RHEB, ESYT2, ENSG00000253695, PINX1, VPS37A, CNOT7, POLR3D, MIR320A,
BIN3, CHMP7, SLC25A37, BNIP3L, SDAD1P1, LETM2, PDE7A, ENSG00000272192, UQCRB, UQCRB-AS1, EIF3E, EMC2, EBAG9, EBAG9UORF, EIF3H, MED30, TAF2, AP005717.2, MTBP, MRPL13, FAM91A1, RECQL4, LRRC14, RANBP6, IFT74,
PLAA, C9orf72, NDUFB6, SMU1, UBAP1, DCTN3, LOC730098, AL162231.2, ENSG00000261215, UBQLN1, UBQLN1-AS1, CKS2, SPTLC1, MIRLET7A1HG, AOPEP, AL157936.1, ZNF367, AL133477.2, CDC14B, TSTD2, NCBP1, TRMO, AL499604.1, NR4A3, ELP1,
ABITRAM, INIP, FBXW2, B3GALT9, RBM18, MRRF, HSPA5, HSPA5-DT, LRSAM1, RPL12, PTRH1, TTC16, LRRC8A, KYAT1, NTMT1, MED27, AK8, SPACA9, EDF1, NSMF, PNPLA4, ENSG00000285679, PDHA1, USP11, UXT,
UXT-AS1, TBC1D25, HDAC6, PHF8, YIPF6, ENSG00000289038, MAGT1, GLA, HNRNPH2, ENSG00000223546, MORF4L2, ENSG00000231154, STEEP1, PABIR3, MMGT1, SLC9A6, EOLA2, EOLA2-DT, HCFC1, TMEM187, MIB2, AL691432.2, CDK11A, ENSG00000227775, GPR153,
CAMTA1, ENSG00000237436, VAMP3, SLC25A33, CASP9, SDHB, UBR4, EMC1-AS1, MUL1, LUZP1, ENSG00000289014, GALE, SRRM1, GPR3, MED18, EPB41, SNRNP40, ZCCHC17, PEF1, ENSG00000235790, AC114488.3, IQCC, ENSG00000224066, BSDC1, THRAP3,
SNIP1, GNL2, AL513220.1, AKIRIN1, NDUFS5, KIF2C, NSUN4, RNF11, EPS15, ORC1, PRPF38A, JUN, ENSG00000290013, FOXD3, FOXD3-AS1, ANKRD13C, ANKRD13C-DT, CTH, DNAI3, CCN1, LMO4, RPL5, EEIG2, CLCC1, RBM15,
RBM15-AS1, LAMTOR5, LAMTOR5-AS1, RNVU1-2A, RNVU1-2, MIR6077, BOLA1, ARNT, ZNF687, ZNF687-AS1, POGZ, CHTOP, ENSG00000271853, AL162258.2, SLC39A1, AL358472.4, HAX1, SLC50A1, KHDC4, ETV3, B4GALT3, SDHC, AL592295.4, AL592295.5, ATF6,
ATF6-DT, FMO4, DARS2, CENPL, GAS5, ZBTB37, AXDND1, RO60, UCHL5, DDX59, DDX59-AS1, TMEM9, ENSG00000228288, AC098934.4, PPP1R15B, ENSG00000288934, ELK4, CD55, AC092803.4, AC092803.1, ZNF678, IBA57, TTC13, ARV1, B3GALNT2,
ENSG00000290683, IDI1, WDR37, KLF6, ENSG00000288755, ARL5B, AL158211.3, MASTL, YME1L1, ACBD5, AL392046.1, ZNF248, ENSG00000236514, BMS1, HNRNPF, ZNF487, NRBF2, SAR1A, EIF4EBP2, DNAJB12, SEC24C, LOC124902453, AL355490.2, RRP12, SHOC2,
BBIP1, TRUB1, EIF3A, ENSG00000289126, PPP2R2D, TAF10, RNF141, IRAG1-AS1, C11orf58, RPS13, TSG101, ENSG00000289499, PRMT3, KIF18A, METTL15, ELP4, IMMP1L, CSTF3, CSTF3-DT, CRY2, CTNND1, CPSF7, SDHAF2, ENSG00000256591, STX5,
STX5-DT, TEX54, WDR74, SF1, ENSG00000269038, PPP2R5B, ENSG00000290057, NEAT1, MALAT1, PCNX3, KAT5, YIF1A, RCE1, C11orf24, LOC105369363, PPP6R3, DHCR7, DHCR7-DT, PLEKHB1, RAB6A, AP002770.1, EMSY, EMSY-DT, RAB30, RAB30-DT,
TMEM126A, AASDHPPT, KBTBD3, NPAT, ATM, ZPR1, SIDT2, IL10RA, HYOU1, RNF26, USP2-AS1, USP2, FYRD1, ENSG00000149557, STT3A, KDM5A, CCDC77, ITFG2-AS1, ITFG2, ENSG00000258325, USP5, LRRC23, CLSTN3, AC018653.3, NECAP1,
ENSG00000279865, ENSG00000255790, WBP11, C12orf60, RECQL, GOLT1B, ETNK1, ETNK1-DT, ERGIC2, SCAF11, ENSG00000289046, SLC38A4-AS1, CCNT1, PRKAG1, NR4A1, PCBP2, HOXC10, ENSG00000251151, ENSG00000273049, RNF41, COQ10A, PTGES3, CAND1, YEATS4, CCT2,
MIR3913-1, MIR3913-2, CNOT2, PRANCR, RAB21, TBC1D15, ENSG00000139323, POC1B-GALNT4, BTG1, ENSG00000245904, NR2C1, SCYL2, DEPDC4, WASHC3, UQCC6, TMEM263, ISCU, IFT81, AC079384.2, KDM2B, ENSG00000256742, TMEM120B, GTF2H3, EIF2B1, UBC,
UBL3, USPL1, BRCA2, ZAR1L, DHRS12, ENSG00000231856, PCID2, CUL4A, RBM23, ENSG00000237054, PABPN1, NRL, DCAF11, CHMP4A, ENSG00000254692, SCFD1, EAPP, ENSG00000151327, PPP2R3C, PRORP, ENSG00000258790, PNN, PNN-AS1, FBXO33, LOC105370460,
FKBP3, PPM1A, MAX, PIGH, AF111167.1, ENSG00000289340, AC007686.3, IRF2BPL, PAPOLA, ENSG00000260806, MARK3, KLC1, EMC7, PGBD4, KNL1, VPS18, EHD4, PLA2G4E-AS1, UBR1, BLOC1S6, ENSG00000260170, GALK2, MAPK6, RSL24D1, PIGB,
PIGBOS1, POLR2M, ICE2, RORA-AS1, CLPX, DENND4A, RNU6-1, AC105137.2, ISL2, MEX3B, ISG20, RCCD1, ENSG00000258384, ENSG00000272888, CIAO3, UQCC4, ZNF598, E4F1, PRSS27, HAPSTR1, VPS35L, LYRM1, DCUN1D3, ERI2, POLR3E,
RBBP6, AC133552.5, LCMT1, LCMT1-AS1, SGF29, AC020765.2, PPP4C, ZNF48, FBRS, ARMC5, AC026471.1, SHCBP1, DNAJA2, DNAJA2-DT, N4BP1, ENSG00000289119, CFAP263, MATCAP1, ACD, PARD6A, PSKH1, PDPR, MAF, C16orf46, ENSG00000245059,
COX4I1, EMC8, ENSG00000260443, ANKRD11, CAMTA2, AC004771.3, BACC1, ELP5, CTDNEP1, ZBTB4, ENSG00000181222, SENP3, AURKB, DHRS7B, TRAF4, NSRP1, AC104984.2, hsa-mir-423, MIR423, MIR3184, PEX12, CWC25, MIR4727, HSD17B1-AS1, AARSD1,
LINC00910, ENSG00000288909, ARL4D, HEXIM2, ENSG00000224505, ENSG00000233483, ENSG00000267278, PHOSPHO1, FLJ40194, LRRC59, SPAG9, AKAP1, AKAP1-DT, MSI2, SRSF1, ENSG00000266086, ENSG00000279069, CLTC, AC091271.1, VMP1, PTRH2, KCTD2, MRPS7, GGA3, H3-3B,
SEC14L1, P4HB, FN3K, SMCHD1, CBX3P2, ENSG00000177337, ZBTB14, GNAL, RNF138, ENSG00000265008, TXNL1, ZCCHC2, PHLPP1, CNDP2, ATP9B, CTDP1, CTDP1-DT, AC068473.5, TMEM259, RNU6-2, ATP5F1D, PLK5, AC027307.1, CSNK1G2, SGTA,
ZNF555, FZR1, EEF2, CHAF1A, GTF2F1, ENSG00000214347, MIR6790, ZNF426, ZNF426-DT, ZNF121, ZNF562, S1PR2, LDLR, ZNF627, TNPO2, DCAF15, HACL2, AC005785.1, AKAP8, TPM4, SIN3B, COLGALT1, RAB3A, AC005759.1, JUND,
MIR3188, KXD1, UQCRFS1, UQCRFS1-DT, CEP89, FAAP24, ZNF181, AC020910.5, GRAMD1A, NFKBID, SDHAF1, WDR62, THAP8, MAP4K1, EIF3K, ECH1, TIMM50, SERTAD3, CIC, ZNF222, ENSG00000267022, ENSG00000267144, TOMM40, ENSG00000267282, FOSB,
DACT3, DACT3-AS1, NAPA, NOP53, SULT2B1, RPL13A, PRMT1, TBC1D17, ZNF766, ZNF331, PRPF31, TFPT, LENG8-AS1, LENG8, AC020922.4, UBE2S, NAT14, ZNF581, EPN1, AC008735.2, ZNF547, TRAPPC2B, ENSG00000268133, ZNF548, ENSG00000269533,
CHMP2A, SH3YL1, KLF11, LAPTM4A, ENSG00000223734, IFT172, TRMT61B, LTBP1, ATL2, GEMIN6, DYNC2LI1, PRKCE, PPP1R21, ENSG00000272663, PPP4R3B-DT, PPP4R3B, REL, REL-DT, AFTPH, ENSG00000260101, RAB1A, SPRED2, NFU1, MXD1, NAGK,
AC007881.3, EXOC6B, STAMBP, DGUOK, CHMP3, ACTR1B, LOC124900516, RPL31, AC016738.1, DDX18, R3HDM1, ZRANB3, KIF5C, HNRNPA3, AC079305.3, MIR4444-1, NUP35, ZC3H15, OSGEPL1, OSGEPL1-AS1, HSPD1, CLK1, TMEM237, AC007279.2, CREB1,
ENSG00000223725, DNAJB2, ATG16L1, SDCBP2, SDCBP2-AS1, IDH3B, ENSG00000228293, PCNA, SEC23B, APMAP, AL035661.2, ENTPD6, ENSG00000226465, ID1, ENSG00000289875, CBFA2T2, SPAG4, CPNE1, RBM12, PHF20, DSN1, RALGAPB, TOP1, SRSF6, ENSG00000288000,
SPATA2, RIPOR3, ADNP, ADNP-AS1, DPM1, MOCS3, AURKA, CSTF1, PMEPA1, NKILA, LTN1, USP16, AF129075.2, ZBTB21, ZNF295-AS1, RSPH1, RSPH1-DT, BCL2L13, UFD1, CDC45, CRKL, PPIL2, GUSBP11, ENSG00000290440, CCDC117,
EIF3D, DESI1, XRCC6, SNU13, C22orf46P, SREBF2, TBC1D22A, TRCR1, TRNT1, EDEM1, AC026202.3, SRGAP3, SRGAP3-AS4, BRK1, RAF1, ENSG00000290072, NGLY1, OXSM, RPSA, ENSG00000223797, TCAIM, AC104187.1, EXOSC7, ZDHHC3, SACM1L,
ENSG00000230530, ENSG00000164053, AC134772.1, CELSR3, ENSG00000228350, WDR6, IMPDH2, AC137630.3, USP19, ENSG00000174840, AC092418.2, SLC25A26, TMF1, FOXP1, TRMT10C, SLC35A5, ATG3, GTPBP8, AC074044.1, BTNL12P, RPN1, CDV3, CEP70, COPB2, COPB2-DT,
ZBTB38, TSC22D2, SERP1, SMC4, NMD3, NDUFB5, MRPL47, ENSG00000288698, BCL6, ENSG00000289331, ENSG00000290021, RNF168, SENP5, ENSG00000289446, DRC9, LMLN, UVSSA, LYAR, ZBTB49, BOD1L1, MIR5091, LAP3, ATP10D, ENSG00000286294, OCIAD1,
SRD5A3-AS1, TMEM165, YTHDC1, G3BP2, HNRNPD, ENSG00000272677, SEC31A, THAP9, THAP9-AS1, COQ2, TET2, GSTCD, INTS12, METTL14, METTL14-DT, BBS12, ENSG00000224786, PLK4, SMARCA5, RPS3A, ETFDH, C4orf46, FBXO8, CEP44, LRP2BP,
ANKRD37, CLPTM1L, ENSG00000286388, ENSG00000272086, GOLPH3, SUB1, RIMOC1, GPBP1, ENSG00000289152, DEPDC1B, ENSG00000287434, SLC30A5, BDP1, HMGCR, AC008897.2, JMY, LYSMD3, ARB2A, ARB2A-DT, ELL2, AC104123.1, FBXL17, ENSG00000286503, PJA2, SRP19,
SRFBP1, HSPA4, ENSG00000279691, AC113410.4, CDKL3, UBE2B, ENSG00000273345, JADE2, HNRNPA0, ENSG00000289267, EGR1, SPATA24, CYSTM1, VTRNA1-1, ENSG00000292256, DELE1, DCTN4, DUSP1, LOC105377730, GRK6, TRIM52, ENSG00000248275, TUBB2A, PAK1IP1, C6orf52,
JARID2, JARID2-AS1, LNC-LBCS, H4C2, H3C2, ENSG00000291336, H2BC4, ENSG00000291338, H2BC5, ENSG00000289117, H2BC11, H2AC11, H2BC15, H2AC15, ZNF165, AL121944.1, ENSG00000224157, POLR1H, POLR1HASP, ENSG00000278773, PRR3, GNL1, SKIC2, NELFE, WHR1,
DXO, FKBPL, HLA-DRA, HLA-DMB, BRD2, AL645941.3, MIR219A1, RING1, ENSG00000288751, KIFC1, ILRUN, ILRUN-AS1, TAF11, SRSF3, TBC1D22B, TMEM217, TMEM217B, BTBD9, TOMM6, HSP90AB1, TNFRSF21, CD2AP, ENSG00000270761, LMBRD1, EEF1A1,
TTK, BACH2, ENSG00000260271, CEP57L1, CDK19, PKIB, HBS1L, LOC124901405, AHI1, AHI1-DT, MTFR2, TNFAIP3, ENSG00000237499, HIVEP2, ENSG00000232618, AIG1, ENSG00000229017, ENSG00000216621, ULBP1, AP5Z1, USP42, FAM220A, SMIM10L3, ZDHHC4, SKAP2,
HIBADH, TAX1BP1, TAX1BP1-AS1, ENSG00000196295, GARS1, MATCAP2, SNHG15, CCT6A, PSPH, CHCHD2, LINC03006, GUSB, ASL, ENSG00000289015, BUD23, DNAJC30, AKAP9, PDAP1, BUD31, PPP1R35, PPP1R35-AS1, AGFG2, TRIP6, MIR6875, VGF,
DUS4L, COG5, DUS4L-BCAP29, ENSG00000004866, ST7-OT4, ST7-AS1, ENSG00000273571, ENSG00000273596, ENSG00000288635, SND1, ENSG00000240790, RNY1, GHET1, GALNT11, Metazoa_SRP, NCAPG2, TNKS, LONRF1, EGR3, KCTD9, CDCA2, AC044849.1, SARAF, TTI2, SNORD13,
ERLIN2, LOC102723701, GINS4, IKBKB, IKBKB-DT, POLB, YTHDF3, ENSG00000270673, UBE2W, ENSG00000258677, ENSG00000286113, OTUD6B, OTUD6B-AS1, LAPTM4B, POLR2K, YWHAZ, ZNF706, ENSG00000289653, AZIN1, ENSG00000253320, UTP23, HAS2-AS1, TYW2, AC083843.2, ENSG00000289405,
ZC3H3, RN7SKP175, AC067930.8, ZNF34, ZNF250, BRD10, MIR4665, KDM4C, CAAP1, UBAP2, ENSG00000288949, CCDC107, RMRP, TLN1, SMC5, ENSG00000268364, KLF9, ZFAND5, ENSG00000288865, CARNMT1, NAA35, ISCA1, SECISBP2, BICD2, HABP4,
ZNF510, PGAP4, RNF20, DNAJC25, DNAJC25-GNG10, LRRC37A5P, FKBP15, SLC31A1, POLE3, C9orf43, WHRN, PSMD5, GOLGA1, SLC25A25, GOLGA2, SWI5, ODF2, SETX, PMPCA, ENTR1, PPP2R3B, AL732314.6, TBL1X, GEMIN8, CLTRN,
ENSG00000285602, CA5BP1, TXLNG, EIF1AX, ACOT9, EIF2S3, DYNLT3, MED14, ENSG00000234636, USP9X, DDX3X, KDM6A, FTSJ1, RBM3, AC115618.1, OTUD5, ENSG00000288908, RNU6-722P, PPP1R3F, TSPYL2, ATRX, ARMCX3, ALG13, NKRF, ENSG00000289864,
ZDHHC9, UTP14A, IDH3G, SSR4, EMD, RPL10, AC245140.2, SLC10A3, VAMP7, ATAD3B, GNB1-DT, C1orf174, LINC01134, ZBTB48, THAP3, SLC45A1, ENO1, ENO1-AS1, MAD2L2, MTHFR, CLCN6, EPHA2, ENSG00000227959, RNU1-2, MICOS10,
ENSG00000158747, MICOS10-DT, ENSG00000270136, RHCE, MACO1, FAM76A, AL020997.5, STX12, AL020997.2, RCC1, MATN1-AS1, EIF3I, TMEM234, LSM10, NFYC, FOXJ3, ATP6V0B, ENSG00000285649, NASP, ENSG00000289407, SPATA6, OMA1, AL035411.3, MYSM1, DNAJB4,
AC103591.3, PKN2-AS1, PKN2, GTF2B, LRRC8B, AL596214.1, DNTTIP2, EXTL2, AC104506.1, LOC101928718, HIPK1, HIPK1-AS1, BCAS2, SIKE1, ATP1A1, LOC124904613, RNVU1-8, RNVU1-22, H2BC21, H2AC20, VPS45, ENSG00000285184, ANP32E, RNU2-17P, MRPS21,
PRUNE1, MINDY1, CDC42SE1, PSMB4, ILF2, THBS3-AS1, MIR92B, PRCC, DUSP23, F11R, PFDN2, NIT1, UAP1, ENSG00000259788, PRRC2C, SOAT1, XPR1, EDEM3, IVNS1ABP, PPP1R12B, KDM5B, ADIPOR1, ZC3H11A, ZBED6, NUCKS1,
LINC00467, ENSG00000287033, ATF3, FBXO28, WDR26, ARF1, LINC01132, ARID4B, GGPS1, HNRNPU, BX323046.1, LARP4B, GTPBP4, AL359878.1, PFKFB3, SUV39H2, ENSG00000272853, DNAJC1, OTUD1, AL512603.2, MAPK8, OGDHL, ADO, EGR2, SLC25A16,
SUPV3L1, TACR2, ADK, CCSER2, HECTD2, TNKS2, TNKS2-DT, KIF11, CEP55, ALDH18A1, TM9SF3, FRAT2, ENSG00000225850, CHUK, ENSG00000227492, BORCS7, ENSG00000270316, AL358790.1, XPNPEP1, GPAM, TCF7L2, CCDC186, MIR2110, PDZD8, SEC23IP,
IKZF5, ACADSB, OAT, INPP5A, TUBGCP2, ZNF511, ZNF511-PRAP1, BET1L, RIC8A, PTDSS2, RNH1, TSSC4, AC091564.6, TPP1, DENND5A, COPB1, SPTY2D1, TMEM86A, LIN7C, BDNF-AS, ENSG00000255139, OSBP, FADS2, FADS1, MIR1908,
HNRNPUL2, HNRNPUL2-BSCL2, NAA40, FKBP2, LOC114841035, BAD, GPR137, ENSG00000289259, FOSL1, KDM2A, RAD9A, TMEM134, CHKA, ENSG00000255236, IGHMBP2, MRPL21, CCND1, ENSG00000285693, ATG16L2, RELT, RPS3, SNORD15A, PANX1, TIMM8B, SDHD,
ENSG00000255292, PTS, RBM7, C11orf71, ENSG00000255663, HMBS, TLCD5, SC5D, CHEK1, ENSG00000288907, FOXRED1, SRPRA, WNK1, TIGAR, ENSG00000255966, COPS7A, AC125494.3, ENSG00000288814, CDCA3, LINC02366, DUSP16, AC087239.1, ENSG00000289928, SLC38A1, SLC38A2,
ATF1, CALCOCO1, PYM1, BAZ2A, GLI1, MON2, MIRLET7IHG, AC048341.2, LEMD3, LOC124902953, RAP1B, ENSG00000289173, CPSF6, OSBPL8, ENSG00000257526, UBE2N, TDG, ENSG00000288744, ALKBH2, BRAP, ACAD10, P2RX4, ENSG00000286586, MLXIP, DIABLO,
CHFR, ENSG00000236617, XPO4, SAP18, LOC124900339, PARP4, CPAP, CCDC169, CCDC169-SOHLH2, ZC3H13, CPB2-AS1, SUCLA2, NUDT15, SUGT1, SUGT1-DT, UGGT2, TM9SF2, OSGEP, APEX1, PIP4P1, PNP, CHD8, TRAV40, MDP1, ENSG00000260669,
GMPR2, NEDD8, NEDD8-MDP1, BRMS1L, AL162311.3, FOXA1, TTC6, SEC23A, SEC23A-AS1, RTRAF, MAPK1IP1L, DLGAP5, ATP6V1D, EIF2S1, RAD51B, EXD2, ENSG00000133961, ENSG00000259687, IFT43, GOLGA5, LYSET, MOAP1, ENSG00000259066, OTUB2, ATG2B,
GSKIP, WARS1, WDR25, ANKRD9, TRMT61A, ENSG00000260285, CLBA1, BRF1, NSMCE3, INO80, EXD1, CHP1, ZNF106, MFAP1, B2M, PATL2, COPS2, ENSG00000259467, LYSMD2, MAPK6-DT, ATOSA, ENSG00000287500, LINC03065, BNIP2, ENSG00000259238,
TLN2, C15orf61, IQCH-AS1, TLE3, MYO9A, SENP8, CLK3, AC100835.1, ZFAND6, STARD5, LOC105370921, PDE8A, POLG, POLG-DT, CHSY1, FAM234A, RAB11FIP3, TRAF7, SNORD60, SNHG19, ENSG00000281010, PGP, ATP6V0C, ENSG00000259784, KCTD5,
ENSG00000279901, FLYWCH2, TRAP1, DNAJA3, CDIP1, UBN1, GLYR1, RMI2, LOC105371083, TXNDC11, UBFD1, EARS2, NSMCE1, NSMCE1-DT, AC133550.3, ASPHD1, DCTPP1, SEPHS2, ENSG00000288983, BCKDK, HERPUD1, CNOT1, CTCF, LOC100505942, DPEP2,
NIP7, COG8, ZNF19, DHODH, PSMD7, PSMD7-DT, CFDP1, AC009163.7, MON1B, WWOX, AC099524.1, MEAK7, MIR5093, MAP1LC3B, ENSG00000197912, TCF25, VPS53, PITPNA, WDR81, MIR212, MIR132, MNT, ASGR1, GPS2, MYH10,
UBB, PEMT, AC020558.1, SREBF1, ALKBH5, NF1, MIR4733, MIR4733HG, ENSG00000267321, RARA, TOP2A, BECN1, MIR6781, ENSG00000279602, TMEM101, HDAC5, ATXN7L3, SP2, ENSG00000264920, TOB1, TOB1-AS1, MBTD1, UTP18, HLF, ENSG00000286732,
LOC124904154, ERN1, ENSG00000289957, KPNA2, WIPI1, CDC42EP4, RECQL5, SAP30BP, WBP2, JMJD6, METTL23, CBX4, EIF4A3, ENSG00000279259, ENDOV, RNF213-AS1, MCRIP1, ARHGDIA, ANAPC11, ALYREF, MAFG, MILIP, SLC16A3, CSNK1D, ENSG00000287737,
FOXK2, RAB40B, ENSG00000289945, FN3KRP, ENSG00000263063, TYMS, ENSG00000176912, ENOSF1, AFG3L2, ESCO1, SNRPD1, RBBP8, AC090912.1, MIR4741, CXXC1, PMAIP1, SERPINB8, LOC105372165, ENSG00000264845, TSHZ1, SLC66A2, TXNL4A, GPX4, TCF3, YJU2,
ENSG00000280247, CATSPERD, LONP1, DUS3L, KHSRP, SH2D3A, ELAVL1, ENSG00000289255, ZNF561, ZNF561-AS1, ILF3, ILF3-DT, SPC24, CCDC159, RNASEH2A, YJU2B, OCEL1, ELL, UBA52, ENSG00000269303, ZNF529, ZNF529-AS1, ZNF585B, ZNF527, ZNF540,
ZNF571, PSMD8, SARS2, MRPS12, SUPT5H, FBL, ZNF780A, AC005614.1, ENSG00000269749, AKT2, SNRPA, ACTMAP, RAB4B, ENSG00000171570, EGLN2, TMEM91, ZNF574, ENSG00000289115, DEDD2, GSK3A, ENSG00000279539, ERF, ENSG00000268643, ZNF180, NECTIN2,
CLPTM1, AC011481.1, RELB, ERCC2, QPCTL, SNRPD2, ENSG00000267395, SYMPK, IRF2BP1, PRKD2, GRWD1, IL4I1, KCNC3, LINC01530, ZNF614, ZNF432, AC011468.5, PPP2R1A, MBOAT7, TSEN34, RPS9, AC245052.1, ENSG00000267265, RDH13, KMT5C,
ZNF444, ZNF543, ZNF274, ZNF837, ZNF446, AC012313.7, UBE2M, ENSG00000267858, OST4, KHK, NRBP1, FOSL2, NDUFAF7, CEBPZ, SRSF7, EML4, EML4-AS1, PLEKHH2, CRIPT, PIGF, TTC7A, MCFD2, ERLEC1, ENSG00000115239, PSME4
